# Benign paroxysmal torticollis of infancy

Organism: Homo sapiens
Source: Orphanet rare diseases and associated genes

A rare, transient paroxysmal dystonia characterized by onset of recurrent episodes of torticollis posturing of the head between infancy and early-childhood.

Associated genes (1):
- CACNA1A (calcium voltage-gated channel subunit alpha1 A): disease-causing germline mutation(s), PMID:12162387

Identifier: ORPHA:71518
Parent terms: is a Paroxysmal dystonia
